# NAD+ biosynthetic process

Organism: Saccharomyces cerevisiae S288C
Source: Gene Ontology annotations
Aspect: biological process
Evidence codes: IBA biological aspect of ancestor; IDA direct assay; IEA electronic annotation; IGI genetic interaction; IMP mutant phenotype; ISA sequence alignment; RCA reviewed computational analysis

The chemical reactions and pathways resulting in the formation of nicotinamide adenine dinucleotide (NAD+), a coenzyme that interconverts with its reduced form, NADH, in many redox and catabolic reactions. NAD+ is derived from various sources including vitamin B3.

Genes annotated directly (7):
- BNA7 (arylformamidase): involved in, IDA PMID:18205391; RCA
- QNS1 (glutamine-dependent NAD(+) synthetase): involved in, IDA PMID:12771147; IMP PMID:12771147; IDA PMID:12898714; IMP PMID:12898714; 2 more
- BNA6 (nicotinate-nucleotide diphosphorylase (carboxylating)): involved in, IEA; IBA; RCA
- NMA2 (nicotinamide-nucleotide adenylyltransferase NMA2): involved in, IDA PMID:21621500; IEA; RCA; ISA PMID:10428462
- POF1 (nicotinamide-nucleotide adenylyltransferase): involved in, IEA
- NMA1 (nicotinamide-nucleotide adenylyltransferase NMA1): involved in, IDA PMID:10428462; IEA; RCA
- NRK1 (ribosylnicotinamide kinase): involved in, IGI with URH1 PMID:17914902; IGI with PNP1 PMID:17914902; IEA; RCA

Genes annotated directly: involved in, IEA; RCA (5):
- BNA1 (3-hydroxyanthranilate 3,4-dioxygenase)
- BNA2 (dioxygenase BNA2)
- BNA4 (kynurenine 3-monooxygenase)
- BNA5 (kynureninase)
- NPT1 (nicotinate phosphoribosyltransferase)

Genes annotated directly: involved in, RCA (5):
- URH1 (trifunctional uridine nucleosidase/nicotinamide riboside hydrolase/nicotinic acid riboside hydrolase)
- PNC1 (nicotinamidase)
- PNP1 (purine-nucleoside phosphorylase)
- BNA3 (kynurenine--oxoglutarate transaminase)
- SIR2 (NAD-dependent histone deacetylase SIR2)

Identifier: GO:0009435
Synonyms: NAD (oxidized) biosynthesis; NAD (oxidized) biosynthetic process; NAD (reduced) biosynthesis; NAD (reduced) biosynthetic process; NAD anabolism; NAD biosynthesis
Parent terms: is a purine nucleotide biosynthetic process; is a nicotinamide nucleotide biosynthetic process; is a NAD+ metabolic process
Child terms with annotated genes: 'de novo' NAD+ biosynthetic process from L-tryptophan (7); NAD+ biosynthetic process via the salvage pathway (10)
